Organism: Homo sapiens
Source: miEAA, miRPathDB GO Biological process mature

microRNAs (30):
- hsa-miR-124-3p
- hsa-miR-125b-5p
- hsa-miR-126-3p
- hsa-miR-132-3p
- hsa-miR-138-5p
- hsa-miR-140-5p
- hsa-miR-145-5p
- hsa-miR-15a-5p
- hsa-miR-182-5p
- hsa-miR-183-5p
- hsa-miR-195-5p
- hsa-miR-199a-5p
- hsa-miR-200a-3p
- hsa-miR-21-5p
- hsa-miR-218-5p
- hsa-miR-27a-3p
- hsa-miR-29c-3p
- hsa-miR-324-5p
- hsa-miR-331-3p
- hsa-miR-34a-3p
- hsa-miR-34c-3p
- hsa-miR-376c-3p
- hsa-miR-4272
- hsa-miR-451a
- hsa-miR-4700-5p
- hsa-miR-491-5p
- hsa-miR-744-5p
- hsa-miR-9-5p
- hsa-miR-92a-3p
- hsa-miR-96-5p

microRNA set: canonical Wnt signaling pathway
